Gene list: nondisjunction
Species: Homo sapiens
Database: Harmonizome dataset GeneRIF Biological Term Annotations
Set type: biological term
Association: gene-biological term associations from literature-supported statements describing functions of genes
Measurement: association by literature curation

Genes (7):
- GART (phosphoribosylglycinamide formyltransferase, phosphoribosylglycinamide synthetase, phosphoribosylaminoimidazole synthetase)
- GRIK1 (glutamate ionotropic receptor kainate type subunit 1)
- KIT (KIT proto-oncogene, receptor tyrosine kinase)
- MAD2L1 (mitotic arrest deficient 2 like 1)
- PIAS4 (protein inhibitor of activated STAT 4)
- SYCP3 (synaptonemal complex protein 3)
- UBD (ubiquitin like modifier D)
